Organism: Homo sapiens
Source: Harmonizome dataset HPO Gene-Disease Associations
Set type: phenotype
Association: gene-phenotype associations by mapping disease genes to disease phenotypes
Measurement: association by data aggregation

Genes (73):
PCCA, EDAR, KRT16, PTPRC, DHCR7, ARVCF, SBDS, COMT, MBTPS2, HDAC4, TMC6, SLCO2A1, TP63, TBX1, KRT9, RBCK1, GP1BB, NSUN2, EDA, UFD1, NCF4, SAT1, NCF2, RBM8A, SLC6A19,
ALAS2, FECH, HLA-DRB1, WAS, CASP8, PGM3, LIG4, SHOC2, HIRA, ZAP70, FLG, KANSL1, HPGD, TRAF6, TRPM1, STAT3, C5, UBE3B, SPINK5, KRT1, CYBB, PIGA, ZNF750, TMC8, LBR,
CYBA, CARD14, BTD, HLA-DQB1, DOCK8, WIPF1, CASR, MCCC2, PCCB, NCF1, SMARCA2, IL7R, SUOX, FERMT1, CD3G, SRD5A3, PAH, NOD2, GNA11, FOXP3, EDARADD, ARID1B, SLC30A2

Gene set: eczema
A skin disease characterized by itchy, erythematous, vesicular, weeping and crusting patches of skin. (Human Disease Ontology, DOID_2723)
Link: http://compbio.charite.de/hpoweb/showterm?id=HP:0000964
